# hydrolase activity, acting on ester bonds (GO:0016788)

Organism: Homo sapiens
Source: miEAA, GO Annotations indirect mature

microRNAs (190):
hsa-miR-106a-5p, hsa-miR-106b-5p, hsa-miR-1178-3p, hsa-miR-124-3p, hsa-miR-1245a, hsa-miR-1273h-5p, hsa-miR-129-5p, hsa-miR-146a-5p, hsa-miR-146b-5p, hsa-miR-149-3p, hsa-miR-149-5p, hsa-miR-17-5p, hsa-miR-181a-5p, hsa-miR-181b-5p, hsa-miR-181c-5p, hsa-miR-181d-5p, hsa-miR-1827, hsa-miR-183-3p, hsa-miR-1908-5p, hsa-miR-1910-3p, hsa-miR-193b-3p, hsa-miR-194-5p, hsa-miR-1976, hsa-miR-19a-5p, hsa-miR-19b-1-5p,
hsa-miR-19b-2-5p, hsa-miR-2052, hsa-miR-208a-3p, hsa-miR-208b-3p, hsa-miR-20a-5p, hsa-miR-20b-5p, hsa-miR-2114-3p, hsa-miR-218-5p, hsa-miR-221-5p, hsa-miR-2467-3p, hsa-miR-25-5p, hsa-miR-26b-5p, hsa-miR-302a-3p, hsa-miR-302b-3p, hsa-miR-302c-3p, hsa-miR-302d-3p, hsa-miR-302e, hsa-miR-30b-3p, hsa-miR-3176, hsa-miR-3183, hsa-miR-3192-5p, hsa-miR-323a-3p, hsa-miR-324-5p, hsa-miR-335-5p, hsa-miR-339-5p,
hsa-miR-33a-3p, hsa-miR-340-3p, hsa-miR-342-3p, hsa-miR-3612, hsa-miR-3613-3p, hsa-miR-3658, hsa-miR-3664-3p, hsa-miR-3667-3p, hsa-miR-3672, hsa-miR-3689a-3p, hsa-miR-3689b-3p, hsa-miR-3689c, hsa-miR-371a-5p, hsa-miR-371b-5p, hsa-miR-372-3p, hsa-miR-372-5p, hsa-miR-373-3p, hsa-miR-373-5p, hsa-miR-374c-5p, hsa-miR-375-3p, hsa-miR-377-3p, hsa-miR-377-5p, hsa-miR-3922-3p, hsa-miR-3934-3p, hsa-miR-3934-5p,
hsa-miR-3942-5p, hsa-miR-4252, hsa-miR-4257, hsa-miR-4282, hsa-miR-4307, hsa-miR-4311, hsa-miR-4312, hsa-miR-4433a-3p, hsa-miR-4452, hsa-miR-4524b-3p, hsa-miR-455-3p, hsa-miR-4645-5p, hsa-miR-4662a-5p, hsa-miR-4673, hsa-miR-4676-5p, hsa-miR-4684-5p, hsa-miR-4695-5p, hsa-miR-4703-5p, hsa-miR-4722-3p, hsa-miR-4723-3p, hsa-miR-4728-5p, hsa-miR-4731-5p, hsa-miR-4757-5p, hsa-miR-4768-3p, hsa-miR-4768-5p,
hsa-miR-4775, hsa-miR-4786-5p, hsa-miR-4789-3p, hsa-miR-499a-5p, hsa-miR-5087, hsa-miR-5089-5p, hsa-miR-510-5p, hsa-miR-512-3p, hsa-miR-512-5p, hsa-miR-513c-5p, hsa-miR-514b-5p, hsa-miR-5193, hsa-miR-519d-3p, hsa-miR-520a-3p, hsa-miR-520b-3p, hsa-miR-520c-3p, hsa-miR-520d-3p, hsa-miR-520e-3p, hsa-miR-520g-3p, hsa-miR-520h, hsa-miR-525-3p, hsa-miR-526b-3p, hsa-miR-526b-5p, hsa-miR-545-3p, hsa-miR-548c-3p,
hsa-miR-5571-5p, hsa-miR-5589-5p, hsa-miR-5739, hsa-miR-575, hsa-miR-580-3p, hsa-miR-589-5p, hsa-miR-590-3p, hsa-miR-6086, hsa-miR-6128, hsa-miR-616-5p, hsa-miR-619-5p, hsa-miR-622, hsa-miR-6499-3p, hsa-miR-650, hsa-miR-6506-5p, hsa-miR-6511a-5p, hsa-miR-6513-3p, hsa-miR-6516-5p, hsa-miR-655-3p, hsa-miR-660-3p, hsa-miR-661, hsa-miR-663a, hsa-miR-670-5p, hsa-miR-6727-3p, hsa-miR-6734-3p,
hsa-miR-6744-3p, hsa-miR-6747-3p, hsa-miR-6755-3p, hsa-miR-6769b-3p, hsa-miR-6771-3p, hsa-miR-6779-5p, hsa-miR-6780a-5p, hsa-miR-6785-5p, hsa-miR-6787-5p, hsa-miR-6799-5p, hsa-miR-6807-5p, hsa-miR-6817-3p, hsa-miR-6821-5p, hsa-miR-6823-3p, hsa-miR-6825-5p, hsa-miR-6827-3p, hsa-miR-6833-3p, hsa-miR-6843-3p, hsa-miR-6848-3p, hsa-miR-6849-3p, hsa-miR-6864-3p, hsa-miR-6873-3p, hsa-miR-6878-3p, hsa-miR-6883-5p, hsa-miR-6885-3p,
hsa-miR-6892-3p, hsa-miR-6894-5p, hsa-miR-7106-5p, hsa-miR-7110-3p, hsa-miR-7153-5p, hsa-miR-769-5p, hsa-miR-7702, hsa-miR-7848-3p, hsa-miR-7856-5p, hsa-miR-8055, hsa-miR-8073, hsa-miR-8079, hsa-miR-8485, hsa-miR-92a-3p, hsa-miR-93-5p
